GO term: trichome papilla formation
Species: Arabidopsis thaliana
Database: Gene Ontology annotations
Description: The aggregation, arrangement and bonding together of a set of components to form a trichome papilla.
Identifier: GO:1905499
Parent terms: is a cellular component assembly involved in morphogenesis; is a cell projection assembly; part of trichome morphogenesis
Aspect: biological process
Evidence codes: IMP mutant phenotype

Genes annotated directly (3):
- CER10 (3-oxo-5-alpha-steroid 4-dehydrogenase family protein): acts upstream of or within, IMP PMID:24014871
- PFT1 (phytochrome and flowering time regulatory protein (PFT1)): acts upstream of or within, IMP PMID:24014871
- SFR6 (sensitive to freezing 6): acts upstream of or within, IMP PMID:24014871
